Organism: Homo sapiens
Source: Rat Genome Database disease ontology annotations
Evidence codes: IAGP association of genotype and phenotype

Genes annotated directly (1):
- TRAPPC11 (trafficking protein particle complex subunit 11): IAGP from ClinVar; IAGP from OMIM; IAGP from ClinVar PMID:23830518; 3 more

Disease: autosomal recessive limb-girdle muscular dystrophy type 2S
An autosomal recessive limb-girdle muscular dystrophy that has material basis in homozygous mutation in the TRAPPC11 gene on chromosome 4q35.
Identifier: DOID:0110287
Synonyms: AUTOSOMAL RECESSIVE LIMB-GIRDLE MUSCULAR DYSTROPHY TYPE R18; LGMD2S; LGMDR18; limb-girdle muscular dystrophy, autosomal recessive 18; limb-girdle muscular dystrophy, type 2S; TRAPPC11-RELATED CONDITION
Parent terms: is a autosomal recessive limb-girdle muscular dystrophy
